AT5G56840 binding targets
Arabidopsis thaliana, Plant Cistrome DAP-seq (O'Malley et al. 2016)

Family: MYBrelated
Product: myb-like transcription factor family protein
GEO sample: GSM1925499
Assay: DAP-seq on native, methylated leaf genomic DNA
Peaks: 8737
Target rule: peak summit from 1,000 bp upstream to 200 bp downstream of the gene start

Genes with a peak near their start (3110):
AT5G05360, AT5G63250, AT5G55690, AT1G67330, RTL1, AT3G50720, TBL41, AT4G08395, IDD2, TRM18, FAR1, JMT, AT3G01190, ALKBH2, AT5G10710, LSH9, AT3G08520, AT4G13370, AT5G46040, PKS1, AT2G37480, AT5G18940, MIOX2, AT1G55650, bZIP4,
AT3G15250, AT1G62210, AT3G10190, GSTF11, RR3, AT1G72820, AT3G23700, AT4G35150, CIPK22, ZF14, AT5G45660, AT2G45260, AT5G34882, AT2G31370, AT4G14200, LSM1A, GolS6, RPL12-A, BBX29, SUS1, AT3G03776, AT2G31940, AT5G53380, RSH2, POP4,
AT5G12880, AT3G14240, AT3G55840, AT1G78450, TRA2, AT1G70770, SDHAF2, AL4, SBT3.5, AT1G69100, CEP1, PAB1, ACA3, AT3G23080, AT1G13607, STY8, AT5G38212, AT4G14270, AT4G13600, AT1G49180, AT5G50345, ADS1, AT5G22670, AT3G13662, AT4G30040,
AT1G72640, AT1G33320, AT2G44020, AT5G27967, AT3G15960, EMB3111, AT1G75600, TPS9, AT5G14510, LBD27, TIP2;2, RPL3B, AT4G12530, AT1G56040, AT-HSFB2B, AT5G19970, TBL4, AT4G23590, AT1G15290, AT5G03580, CSN6A, AT3G17830, MIR865, AT5G15140, FRO5,
AT4G16840, AT2G30530, AT5G21222, AT3G14040, AT1G04470, ASD1, cwINV4, IPP1, SULTR2;1, AT5G25320, AT2G37820, KNAT1, AT1G03730, UNE1, AT2G10014, AT5G56480, NAP, AT3G27470, AT5G03180, AT1G69890, AT5G51105, NAC1, AT2G16900, AT4G31100, AT4G27450,
DUR3, AT5G04250, HDG4, SARD1, AT1G22570, AT4G34910, CLE6, CYP707A2, FBH3, ABCG39, AT2G22580, AT3G15260, AT4G08160, AT4G31620, AT3G45530, AT2G32500, SC3, AT5G37590, NAS1, AT1G73610, AT2G35070, PIP2B, GPX3, AT1G72760, MEE66,
CHUP1, AT1G44180, AT1G79130, AT2G04280, AT2G31090, AT1G05291, APC11, AT3G51400, PP2-A13, LCR20, AT4G21215, AT4G01310, AT4G15630, SNX1, AT5G20225, AT4G08630, AT4G33930, AT1G78865, AT3G62000, TAF12, GA20OX1, AT5G42470, UMAMIT36, MYB87, RLM1,
RBL, MAX2, AT3G61389, SUP, AT5G49120, AT1G50870, AT5G23850, LTP6, AT3G13990, AT3G30845, AT4G10620, AT5G10700, AT5G56390, SEC8, AT2G39210, AT4G24973, AT5G46150, AT3G48410, BRCC36A, AT1G60010, AT5G09655, AT3G09032, PTR6, AT2G37050, AT1G77220,
AT1G10000, FIB2, AT1G26410, AT4G24090, AT4G20820, RUG3, BRS1, CIP8, AT1G11925, AT5G19700, PRK, ARL, AT2G30740, AT5G63260, RSZ21, PI, AT2G16190, DREB1A, SS2, TBL27, AGL79, PUT4, B70, AT1G03320, PLPB,
AT1G26815, AT1G61270, AT5G27800, AT3G55580, PSD2, FTSZ2-1, AT1G20735, AT3G26800, WRKY39, AT5G19060, TLP9, AT4G08360, AT1G51480, MEO, AT2G34670, AT3G13350, CSLA14, AT2G40316, NUDT18, PTAC5, AT1G72900, AT5G30520, DML2, AT5G64460, PUM15,
NAC006, AT5G66370, ARI8, AT5G38600, AT1G36350, AT5G58375, AT4G30680, AT4G25940, AT2G15740, SNC1, MYBL2, DCL4, ETR1, GDH1, AT3G19663, AT4G04340, ATPD, BCA5, AT2G35140, AT1G33080, AT1G34200, LRS1, AT1G48598, APE2, MNP,
AT4G30000, GALK, AT5G45320, AT1G36730, PGIP2, SYP131, VIIIB, AT5G59410, AT4G00270, ACP4, AT5G06730, TBP1, ZIP8, AT2G47340, AT3G58193, AT1G67865, AT4G33660, AT4G01000, FLD, CYP79A2, KAPP, SEN1, AT5G45350, CAT3, AT5G04780,
SMG7, AAP8, AT4G10160, MAKR6, CRS1, ABCG42, AT5G51970, AT4G19760, AT1G14686, AT5G52890, AT1G23390, AT4G10170, WRKY10, AT1G12440, AT1G34380, NdhS, AT1G04480, RAV2, SKIP2, NDL2, RBOHB, AT3G49330, AT4G28290, RNS1, PFK6,
AT4G04957, VPS28-2, AT5G15320, AT4G33110, HSFB4, LCR24, AT5G19050, AT1G24320, PR4, LHCB2.2, AT5G53500, ATM2, AT1G76210, AT5G24890, AT5G44940, AT3G25750, STY1, GUN1, AT5G52710, AT2G23900, ARLA1C, AT1G70270, AT4G26240, DAG1, AT3G59480,
XEG113, PnsL1, AT1G54260, PIF4, AT2G24545, AT1G44542, AT3G43180, ATI2, AT3G51057, MPL1, AT3G20380, UBC8, AT4G22820, AT4G28780, SPL14, AT3G50674, AT3G16310, AT1G28815, AT3G19920, AT1G05730, BGLU36, AT4G09530, HFR1, SDG2, AT1G05085,
AT5G52150, PDE334, AT2G04220, PAP11, ZFP2, EB1a, ECIP1, AT5G35610, AT2G40560, M10, AT1G13448, GRIK1, AT1G70420, AT1G10586, BRX-LIKE3, AT1G15002, AT2G13690, NAS3, GPAT6, ECR1, AT3G05860, AT5G48340, MIR172b, BGAL8, AT3G15356,
HMGB2, XDH2, AT4G30050, AT4G13440, AT1G80831, AT5G14110, CSLB03, BT5, AT1G66110, AT2G13450, TCP17, AT1G66320, AT1G53420, AT5G07860, AT1G48990, AT5G62650, AT4G21140, AT1G11175, AT5G44020, AT1G32030, WRKY65, ZFP1, DEK1, AT1G17545, AT3G42380,
AT1G15470, AT2G29263, AT4G17250, AT5G57815, BGLU44, AT4G16146, AT1G11380, AT3G01316, AT5G42530, AT1G03220, DET1, AT2G32820, NUDT11, KIN10, AT1G55152, AT3G23760, CYP706A5, AT1G31520, EIF2, AT1G77530, AT4G14380, MEE13, AT5G24430, BCB, AT3G61390,
AT3G32180, AT1G73750, AT4G27930, AT4G28230, GlcNAc1pUT1, AT1G43040, AT3G53330, RAD23D, AT1G14940, STY2, MLO1, AT1G78760, CZF1, AT5G26320, AT2G28680, PAM68, AT2G05970, AT4G32350, AT1G65230, AT1G52820, AT4G18060, AT4G25845, AT3G22057, AT1G07985, AT4G22635,
AT2G31820, AT3G14140, RIC3, AT1G21580, AT3G42780, AT4G10870, AT2G33255, NRT2.5, TPS13, GLX2-1, PNC2, GPAT1, GGT1, PGL1, AT3G49610, EXO, AT5G26620, AT1G70040, GTG1, AT2G32788, AT3G13800, AT1G68240, UMAMIT6, AT2G22482, NF-YC4,
AGP9, ABCF1, AT4G03038, AT1G61670, AT5G60760, AT5G60142, CPK6, AT2G38510, AT4G05070, AT3G10912, RECQL2, TIM9, AT3G51150, AT1G24250, FRO1, AT5G23380, RFI2, AT3G13480, AT4G35730, AT1G63010, LUL4, AT5G65360, SUVH7, MYB27, APG10,
AT1G03687, PUM24, AT4G17486, MPK14, AT2G33830, SNRK2.10, MYB116, PSAD-2, AT4G35670, AT1G04390, AT1G16270, COPT3, LIL3:2, emb1688, AT4G11970, MAP18, AT3G10910, AT5G27530, PIRL5, AT1G36732, CP5, AT3G46300, AT5G65880, AT2G09388, TRXF2,
AT1G63640, AT1G17860, PER4, AT5G54540, DRIP2, ACAT2, AT3G20555, PDH-E1 ALPHA, RR17, AT1G64490, AT1G20490, TBL14, XXT4, OFP18, AT1G21830, AT3G25120, AT3G28715, AT2G24240, AT1G09460, AT2G17033, GSTU28, AT4G19940, PSBQ-2, AT2G41250, ZFP6,
AT1G44990, LACS3, AT5G64870, PKS4, AT3G17620, SCRL6, AT5G62340, AT2G03750, FTSH12, CCC1, AT1G48090, AT1G10640, AT2G15560, EMB1030, SBTI1.1, SHH2, AT1G53190, AT1G29480, FTSH11, AT5G24570, SNAP33, RKD2, AT5G23989, AT4G15460, AT1G26800,
UMAMIT22, AT1G04684, AT3G32904, AT1G43665, AT3G51210, PRX52, AT1G12960, AT1G30730, AT5G50801, UMAMIT23, Fes1C, CLC-E, MYB14, A/N-InvD, RALFL11, AT1G12190, ERF73, LON3, TPS21, AT3G49160, HXK1, AT5G44660, TRB2, PP2C74, DIS2,
AT3G13433, AT1G12320, FER, AT2G46550, AT5G49320, AT1G48170, AT3G04590, AT3G09590, AT3G52070, CHX15, AT4G30150, GAUT9, PPI2, AT3G02290, PLC2, AT5G40570, AT2G21380, AT1G55260, AT3G42850, BCA6, HAB2, AT3G12345, AT2G36860, AT3G49450, PSAD-1,
AT2G01300, AT2G25964, AT2G40110, FBS2, AT1G76380, BRC1, RTFL21, AT5G35430, AT5G04680, BBC1, AT3G28710, AT1G67025, AT2G04690, YY1, AT1G49290, ACX5, AT2G37750, AT1G10380, U12, AT5G06165, ADT2, CSY1, CRU3, MT1A, CW14,
AT2G40820, AT5G05190, CLPP3, mtHsc70-1, AT1G04830, AT3G46850, AT5G18600, CLO4, DHNAT1, AT5G16900, AT3G15440, AT2G43320, NTMC2T6.2, NADK1, CIA2, AT5G38080, TES, AT1G04360, AT4G30490, AT4G15390, AT1G65000, AT1G16840, GLYI4, AT3G03990, AT1G56230,
AT1G78820, EIR1, AT2G32520, AT2G40240, AT3G49320, LTL1, AT3G05100, AT2G37435, AT1G61280, AT5G23700, CYCA3;1, ABCG18, TPS02, LpxC3, AT1G02550, LNG2, AT2G03000, AT3G22570, AT5G49870, CID9, TSD2, CYP96A8, bHLH38, HVA22C, AT1G62290,
AT4G20230, AT2G43440, ZW18, AT1G58122, AT3G12775, MIOX4, AT3G11690, AT1G30845, AT5G42223, AT4G12850, NAC102, PCR2, KCS5, AT4G36230, AT1G23050, AT1G75640, AT4G12100, KCS9, AT5G01210, AT3G42970, AT4G27700, PAR2, MRU1, MYB23, RABG3E,
BGAL9, AT1G22550, AT1G20967, UTR1, AT5G43490, UGT74D1, BGLU12, CYP90D1, GDU5, CYCT1;3, AT4G37860, AT3G26855, AT5G14920, AT3G50730, IBR10, GATA14, CAD9, CLE3, AT1G76954, AT5G43403, SCRL20, AT1G77940, AT1G30720, AT2G21580, EMB3108,
AT4G22580, AT1G60913, AT2G06090, AT4G18425, AT1G16560, AT5G50010, AT2G24696, ABCG43, LigB, AT5G60270, AT1G04140, AT3G12460, MAPKKK21, NAC089, AT5G25030, RMA3, AT1G03103, RIC2, AT3G22350, DNMT2, MED19A, XTH29, AT1G03230, G6PD1, AT1G51400,
AT5G11325, AT1G50060, SEP2, HB31, AT5G52355, AT5G45950, AT2G17830, AT3G45690, AT3G20530, AT3G55573, MYB57, AT3G57960, WRKY49, AT1G76170, ECT4, AT3G28850, SARK, AT4G18920, SEOR1, ATPC1, MYB53, AGL19, AT3G48640, CAMBP25, AT2G31150,
MPK18, RGL2, AT2G09838, AT4G07515, SmD3, AT2G28570, AT5G65480, AT5G22440, AT2G25200, AT3G27210, AT3G24060, AT5G35910, IWS2, AT5G25410, VPS24.1, AT5G18160, MMD1, NF-YC10, AT5G62760, AT4G01960, AT4G33120, AT3G44713, AT4G32760, AT3G17710, DGK6,
AT3G46370, AT5G50360, NAC088, CSLB04, AT1G13010, SDC, LSU1, AT2G34315, TGA9, CYP38, AT3G09000, AT4G32080, AT2G24834, AT3G23880, AT5G67510, LCR61, AT4G14103, AT2G31550, AT5G54880, ATSTE24, AT2G24285, GATA11, PYL7, AT3G30768, AT5G58720,
AT3G10180, ACR9, NUDT17, EDA24, AT2G20670, AT1G11915, AT1G06700, AT5G56400, CHX6B, APK4, AT1G17744, WOX7, AT3G55485, AT5G16420, AT3G14960, AT4G18440, AT2G27740, AT3G21950, AT3G19660, VPS2.2, AT2G01480, UGT85A1, SEP4, AT4G12820, RLK4,
AT3G60670, AT5G65205, RABA5E, ABS2, CRK34, AT1G77330, AT1G33600, GSTU2, AT1G48325, AT5G53840, AFB4, PFT1, AT4G02220, AT5G27790, AT1G78460, AT1G26762, AT1G14260, GSTF7, AT1G65990, AT1G66310, AT1G68490, XID, AT1G03100, AT2G29310, AT5G66530,
NPGR2, AT4G21640, XK-1, AT4G30010, AT1G20030, AT4G33940, SNG1, AT4G32342, CLS, LYK3, AT3G59300, AT4G23895, AT1G42960, AT5G16650, PBE1, ANK, AT3G45570, FIB, LHCB4.1, ACA7, AT5G63190, AT4G16630, CLE2, NGA3, AT5G65120,
AT5G55100, AT1G28100, AGP24, AT3G23040, ABCG17, SHM4, ML1, ATB' ALPHA, CLE20, HHP2, AT3G23510, AT3G17560, AT1G60160, SESA5, AT4G29654, AT2G43880, AT1G64355, AT5G51795, AT5G62280, AT3G21490, AT4G29550, AT5G50340, EMB1865, AT1G74840, AT3G07660,
AGL41, AT4G26820, HB30, AT1G75360, XERO1, AT5G53570, CYP707A1, SQE6, AT1G22480, AT3G05300, ERD14, AT4G28397, AT1G76290, AT5G09711, TRI, AT1G68250, DGR2, AGO10, HDG3, GSR2, AT3G49640, AT4G26470, EMB2775, AT3G26610, AT5G14470,
AT1G67700, AT4G10290, AT5G26630, AT3G09020, AT2G27950, VLN1, AT1G75590, LINC2, MAPKKK16, KU70, AT1G78882, AT1G07100, ACA2, DRP3B, AT3G52360, GLR2.4, ATSAC1, AT1G16510, AT5G12420, AT1G57780, AT5G57330, AT2G26200, RBL1, AT3G29240, AT3G22210,
AT3G10815, AT3G01202, VAB3, AT3G60520, AT4G00234, GHS1, AT2G36170, RAB7A, GA20OX4, AT4G12870, AT2G15900, APO1, ML5, SUC8, AT2G14710, AT5G25040, ESL1, AT1G35630, AT3G11800, AT5G03590, AT5G04000, AT5G58340, AT5G26146, AT1G64880, AT4G10080,
CYP81F4, AT2G16365, ACX4, AT3G58300, TPP2, sks8, WOX11, NAC044, AT5G27830, UBP1, AT4G05220, CYP718, PDK, SGF29a, AT2G41730, ALDH2B4, AT4G17940, AT5G10120, AT3G54880, AT2G38410, AT3G27140, AT5G67488, DOT3, PSB27, MYB93,
GT-1, GUT2, AT3G18250, AT2G02590, LCR8, AT2G37900, AT1G10740, AT5G20060, AT1G66290, AT1G60000, AT3G54680, AT5G35930, AT1G52100, AT3G09585, AT1G26620, AT5G55060, AT3G22230, PCR1, AT3G16370, AT1G24440, TH8, ROPGAP3, AT3G55020, AT1G49990, ATL9,
IBR3, RTFL1, BT4, AT4G31130, AT5G59385, CLC-A, AT1G52810, PSAK, AT2G47440, AT1G18990, HMGS, WOX8, AT5G61350, AGL62, ABAP1, AT5G23430, AT5G25840, AT5G46550, AT2G36500, AT5G51380, ATERDJ2A, AT1G54950, AT3G61210, TPS2, EMB1270,
BUB3.1, AT3G25660, BNQ3, AT1G04210, AT3G13404, GRXS13, AT2G35850, AT3G18282, AGO1, AT3G43660, AFB2, OEP7, AT5G51680, AT2G30050, GSTF5, LCR30, AT1G09750, AT1G58120, TET15, SFR2, OXS3, HSL1, FLS5, RTFL10, AT1G77525,
PDE312, AT2G29290, AT5G44005, AT3G60647, AT5G59100, LHCB5, FIP1, AT2G17880, AT2G22790, BEE2, AT3G24870, AT1G52860, AT1G53035, PFA-DSP3, AT5G57670, AT1G56418, AT4G24974, AT1G78010, AT5G65166, LSM8, MEF22, AT3G05685, NAI1, AT2G16380, AT1G73480,
AT1G11700, BETAG4, AT1G20250, AT1G69090, AT5G44830, AT1G17540, ABCB7, AT3G29720, AT5G02160, AT5G02025, NFXL2, SK12, AT2G23118, AT5G10570, AT3G53080, AT2G42030, GONST2, AT2G03460, AT3G24542, AT3G43750, AT3G59340, AT5G06930, NRPA2, AT5G11980, BLH7,
AT3G12950, AT5G56120, AT4G01330, AT4G30690, AT2G40570, UGT76B1, AT3G23910, AT5G45960, AT5G47480, CPK14, AT4G30640, AT1G61060, AT5G66050, AT1G78030, AT4G19460, RABA6a, OLI2, AT3G61920, MEE51, AT3G09863, IQD3, AT3G50350, AT3G06330, AT2G25890, AT5G44065,
AT2G24290, AT3G24230, AT2G38950, LHT2, AT1G43667, TDT, GAT1_2.1, AT1G02952, ABP1, MAPKKK6, LBD28, Y14, AT2G11522, AT1G29790, RP1, NEK2, AT3G56260, AT3G59120, GPX1, AT5G37130, LCR35, AT2G29340, AT3G05150, RbcX1, GBF1,
AT5G44080, HCEF1, LCR41, THY-1, AT4G04790, GILP, AT1G74490, AT3G24250, AT5G10350, AT4G00980, AT2G14290, AT3G59620, AT1G76185, AT1G48390, AT4G30770, SIM, AT3G21360, PGLP2, SNRK2.1, AT5G13250, PBP1, EDS1, AT2G37960, AT1G33090, scpl29,
PPCK2, AT1G15890, AT3G13140, PRAF1, TIM17-1, CEP2, CYP71B14, AT3G14430, GT13, AT3G16350, AT1G49650, AT5G40316, AIL7, AT5G03020, AT1G26930, PIRL3, AT4G25180, GASA2, ATS2, RR20, PAC1, AT3G49070, AT3G02490, iqd15, AT1G17850,
AT1G28304, AT2G23230, SKIP1, CIPK13, ALB3, AT4G15980, AT1G34300, AT3G15530, AT1G22120, AT5G63520, STP4, AT2G43261, AT5G10950, AT3G07310, AT1G05770, AT1G80130, AT4G01600, EXPB1, SUS5, AT2G15260, AT2G33793, AT1G69485, TOP1ALPHA, RHA3B, AT2G41130,
AT3G21390, AT5G43830, CENP-C, AT3G45990, AT1G29160, AT5G24480, AT1G16450, AOC2, PAH2, AT5G37840, AT5G63070, AT5G09710, APRR2, ERD15, KUP3, AT3G19900, EDE1, AT4G37190, AT2G18490, HDR, AT1G02540, SMU2, AT3G46080, AT3G43850, ADK1,
AT2G10975, SCRL5, AT1G13609, RAP, WRKY18, AT5G11880, LCR31, AT1G75460, UGE1, AT3G52565, AT2G38450, AT4G18500, AT1G50930, AT2G19780, PHS1, AT4G18905, HT1, APT1, AT2G11778, AT1G74470, AT2G04190, TRM3, AT3G07620, ckl4, GRF2,
AT5G63740, AT5G35120, CBF1, AT1G20360, AT5G52780, HRS1, AT1G34220, AT4G08530, AT4G30020, AT4G38640, AT2G40008, IMD1, AT4G24810, AT1G47380, AT1G78830, AT4G23760, AT1G66800, AT1G71850, ORP4B, AT5G03310, AT5G27370, AVP1, CYCD4;2, AT5G14330, AT4G11990,
AT4G21110, MIR391, AT4G08345, AT2G31990, AT4G03370, CBF2, FLA6, BKI1, GL2, AT3G16850, VAMP727, UMAMIT10, CRR7, CYCJ18, AT1G66000, NRT1.8, AT3G15585, AT5G08390, KING1, AT3G01750, AT5G58390, PBB1, GLY3, AT4G15050, AT2G27730,
FLA7, AT1G30660, AT5G10110, HOL2, RABH1e, NANA, AT1G15650, EXLB1, MYB22, AT1G12310, AT3G25810, AT2G12475, AT4G33666, BES1, AT4G35725, AT4G36530, MPK17, AT1G69790, AT4G36390, AT2G18670, APS4, AT4G19190, AT3G28450, AT1G34340, AT5G20820,
ATG8E, AT5G55140, YUC2, AT3G23970, AT1G57777, GulLO3, AT2G04910, AT5G14050, AT1G06148, ATPMEPCRB, STS, AT1G77020, AT5G37473, F3H, AT3G17770, AT1G63522, GSL8, AXR3, AT5G26130, AT1G50410, AT2G01600, UMAMIT13, SCRL10, AT2G03933, AT1G70680,
AT3G63210, AT3G53965, AT3G04600, LHCB4.3, AT5G65660, LDL3, AT5G47590, LCR75, CRY1, CIPK17, AT3G43710, AT5G14480, BPG2, AT1G54420, RAB8, AT4G10300, CCR1, ATG2, AT4G20150, TPS8, AT5G16110, AT3G52680, AT1G70030, AT5G55660, CRK2,
AT1G20220, TLP1, AT1G33102, AT5G16500, UKL3, AT4G30470, SOUL-1, APG7, AT5G64180, HSFA2, AT1G52780, AT5G17650, AT2G39980, AT4G23580, AT3G46270, AT2G17710, AT1G59880, Tic22-III, FMO GS-OX2, UGT85A2, CYP702A1, AT5G13200, FTRA2, AT2G35260, TOM7-2,
AT1G51230, AT5G54569, LBD7, DiT2.2, CML30, AT1G26796, TFIIB, AT3G06070, CYP706A7, NRAMP1, AT2G34000, SUVH2, emb1417, AT2G44820, AT4G38870, AT1G64610, AT1G07135, KCO6, CYP82C2, AT4G38370, AT4G20450, AT3G05950, AT3G61500, AT4G05071, AT4G18070,
AT5G06670, AT1G34150, CRLK1, SCPL13, AT5G11020, MEE27, AT1G52000, AT1G37007, AT5G28740, AT4G05230, AT4G30400, AT4G05523, AT2G07290, AT5G20860, AT3G54500, LAS, AT4G38670, AT4G32060, AT1G73920, AAE2, AT1G01890, STI, PP2-A11, AT1G27290, AT3G14595,
AT1G59920, ACS4, AT5G44380, PHB1, PPa4, DOF4.7, AT5G61290, HIPP21, AT1G04171, AT3G26920, AT3G52060, OMT1, AT1G52155, AT1G57600, DHDPS2, AT3G11773, AHL19, AT3G31430, AT3G11680, RGXT1, SPX1, AT3G12910, AT1G07700, AT5G19270, AT4G01460,
AT1G57850, DOF4.3, AT5G53960, CPK31, CAT1, NHO1, WRKY30, AT5G49448, PBB2, RPA2, AT3G09035, AT4G31875, SULTR4;1, AT3G07670, MPK19, PSAE-1, DFD, AT3G58800, AT5G22280, GATA1, AT5G47550, AT5G60400, AT1G07210, SUVH3, AT4G19200,
AT4G23860, HSP17.6II, AT3G03240, AT5G66860, AT3G16330, AT5G10530, AT2G41060, GulLO4, AT2G31141, AT3G55550, AT1G51130, SNOR105, AT4G14990, TLP7, AT2G22030, AT1G80950, OEP37, AT2G37140, NUDT21, RRG, AT2G15610, ECHIA, RLP4, AT3G56270, AT5G28237,
PCME, AT3G19520, AT5G41170, AT3G09580, MAP2A, AT2G47120, TUB8, NIC1, AT1G76580, AT5G02940, ARA1, AT1G49460, AT4G21970, AT5G53905, AT5G65370, GLR2, AT4G36790, AT1G22510, AT2G42470, NHL12, AT1G72645, AT4G12840, AT1G64142, CKS, AT1G58245,
Tudor1, AT5G35170, CRK13, HCF173, AT1G66300, AT1G23680, AT1G32630, GA20OX5, IGMT1, AT2G31218, MPK16, AT3G20610, AT5G64880, NTT, AT5G47170, IVD, AT5G42840, REF4, AT4G26288, AT1G61930, AT3G54040, AT5G54520, AT2G24040, PGSIP3, OFP9,
AT1G53610, AT5G06050, YAB3, AT1G47730, AT1G59535, AT3G57120, AT2G35080, AT5G58100, AT2G01580, AT5G09445, AT3G56480, RPI2, AT4G32190, AT1G17940, WNK9, AT1G47740, AT5G57655, AT1G15010, AT5G20030, RSH3, ALA1, AT4G12140, AT3G62010, AT5G39080, AT1G33475,
AT4G15660, AT3G21460, CLE40, NF-YA8, MTM1, AT4G15430, AT5G12060, AT3G17580, AT2G15128, NF-YC7, AT1G60750, AFB5, AT1G62070, LIP2, AT5G07330, AT1G57550, AT4G10270, AT2G39170, AT3G17780, AT4G32480, AT5G62770, ASE3, HSFA6A, TRN2, AT3G07273,
AT5G02090, AT3G13403, CLE12, AT5G65207, ACHT4, CHL, RTFL18, AT3G17370, AT1G59800, AT1G22065, IGPD, OFP2, CXIP2, AT1G21010, CHLI2, AT3G30840, PP2-A12, ACS6, AT3G57880, AT4G19095, AT1G13340, AT3G62550, AT2G47540, AT2G31220, AT1G67325,
AT3G59110, AT5G46170, AT5G02650, AT5G51030, VIM1, MLP31, LEA, ROC3, AT2G47330, AT1G23149, AT1G18720, AT1G12800, UK/UPRT1, AT1G19010, HSC70-1, AT5G23340, AT1G14200, MLP329, SOS5, AT4G38690, LDL2, AT3G47510, AT2G25780, AT5G21940, BI1,
LHCB4.2, VGDH1, PHOS34, NSH3, AT5G19120, PRP3, MIR861, AT1G78060, CCL, INT4, MAPKKK14, ACT9, THFS, AT2G42170, DSEL, TET8, CSLB02, CSY5, AT1G50040, LOG7, AGL95, AT3G14170, INT1, PAL1, AGL61,
AT4G39675, CYP705A32, MRL7-L, AT3G23770, AT1G29640, AT5G06380, AT1G60060, IQD27, AT1G43770, AT4G36770, AT2G39870, CKI1, AT1G65342, AT1G26450, SUVR5, WIN2, AT5G52880, AT4G36840, TPS7, TBL19, AT2G40995, AT2G37070, ABCB9, TPPH, AT2G23360,
AT1G45243, ERF1-3, AT1G63860, AT5G27770, AT4G34800, EXL4, AT5G19950, AT5G49960, AT3G50280, AT1G76955, AT5G24210, RALFL4, CYP709B3, AT4G35130, AT5G22850, AT1G01880, AT3G30770, ADNT1, GLL22, CYP704B1, MUB1, AT1G68845, AT5G23950, NAC052, AT4G24710,
AT3G43170, AT1G19660, AT5G23110, AT4G31136, AT2G02520, AT5G16410, BGLU28, AT5G57400, AT5G18500, ATMDAR2, EXPB3, IQD28, KT1, AT5G47700, AT2G28220, SOS4, PDIL1-5, AT1G61160, PMT6, AT5G62627, AT3G51660, TBL20, AT3G59660, MLP43, RLK902,
BIP3, IAA29, AT3G27870, ALN, AT2G05645, ZIF1, AT5G56369, scpl30, AT5G64395, AT3G04184, TPS10, AT3G29152, AT2G37370, AT1G35890, AT2G14045, AT1G77700, AT2G37990, AT3G45760, AT5G65910, AT1G09330, AT1G06440, WRKY70, AT1G07590, AT5G38440, AT1G13720,
AT1G21500, AT2G44380, AT2G32020, MAP70-5, JMJ14, AT1G80960, ADT5, AT1G12530, AT2G04360, NAC082, AT5G04160, AT2G03770, AT2G16015, AT3G22421, AT1G19160, OZF2, AT5G43066, AT4G36860, AT1G76600, AT4G16563, AT1G29100, SAMC2, ATTPS6, AT1G12990, MAKR2,
MIR869, AT4G13970, AT1G69526, PLDALPHA1, ML4, HR4, AT5G20810, AT1G02380, MYB104, PPOX, FUT11, SPS1F, AT3G48200, AT5G04920, AT3G50123, VFB3, Hsp89.1, AT5G16960, WRKY61, PSAL, AT4G14225, ACX1, AT2G41600, HVA22E, AT4G11000,
DVL21, AT1G18780, VIP1, AT5G57970, AT4G26920, AT2G06002, AT1G65270, AT3G51320, QQS, AT4G09560, ATL4H, PMAT1, LACS4, LTO1, AT4G11400, SCL14, CKL13, AT2G41120, AT2G23910, AT1G55240, AT4G03827, APC6, iqd2, AT2G32470, AT5G42320,
SPDS3, AT2G25410, HTA13, ABF4, AT5G08580, LCR21, MHX, AT5G50460, LFY, AT5G06865, AT2G01023, AT5G09975, CPK29, KELP, AT4G28770, AT4G10890, FOLK, AT3G16680, AT2G40004, AKR2, UMAMIT19, AT1G72430, AT4G08151, AT5G07160, AT5G18490,
AT4G29548, AT1G61095, MEE12, AT2G31560, AT3G17570, AT2G10921, AT5G54620, SYP112, AT5G35460, MEE4, TBL12, AFR, SCRM2, AT4G34380, AT5G55565, LP1, AT3G59670, AT3G42770, AT5G51390, BGAL7, AT1G52342, AT5G15910, CRB, AT5G53540, AT4G14490,
AT2G34185, SCPL27, AT5G37000, ATGA2OX1, AT2G24830, AT1G35614, AT3G10820, AT3G13594, HSD5, AT4G21192, AT5G16375, AT1G14210, AT1G57775, AT1G65870, AT2G40500, AT3G50120, AT1G69828, AT2G43500, AT5G65030, AT2G25400, GLB3, NCED9, AT5G33300, MIR156f, RHA3A,
AT5G47710, FAS2, AT3G58820, emb2386, AT2G25500, AT2G36600, AT2G22145, AT5G05200, AT3G26720, AT5G16567, AT1G31835, AT2G46375, AT2G42240, AT5G51910, AT5G08240, TTG1, AT5G55830, AT1G60590, AT4G09170, SNRK2-8, AT3G06390, AT5G52130, DLAH, AT1G27270, AT1G19740,
DGK5, MINE1, ProT3, AT1G78850, AT1G20300, AATP1, AT3G16120, AT5G27290, AT1G70780, AT1G80780, AT2G02490, AT1G19396, AT2G32280, AT4G26540, AT3G59940, HVA22G, SAC52, PMS1, AT4G28775, AT1G17147, AT1G47946, AT4G36590, AT3G44810, SCO1, AT4G03590,
AT4G12590, SDE3, AT4G14720, AT3G03000, AT2G16980, BGLU31, AT4G38060, AO1, AT4G14780, AT1G17030, RLP31, AT1G45000, RMA1, OVA6, AT3G22436, AT2G23270, ERDL6, LHCA2, AT1G70782, AT3G46666, HAT2, AT5G48590, NAC6, AT4G00985, CRC,
AT1G71980, BGLU40, MIR156e, AT3G51230, ATTRX4, MYB32, NdhT, AT4G19180, AT4G17713, ADF2, AT5G44860, AT1G54775, AT4G18950, NOI, AT1G78720, AT1G25300, PORA, AT3G16210, LEP, AT1G56270, AT1G75510, CYP72A8, AT5G62750, AT2G31902, AT2G32550,
HMT3, CIPK8, AT4G16045, THM1, AT5G19190, AT1G06210, AT1G10980, SWEET17, AT1G32172, AT1G03920, AT5G60320, GUS1, AT5G48430, AT1G66460, BAS, AT3G12830, AT5G27920, AT5G06480, GolS5, AT2G43930, AT5G46871, PHT1;9, SUC9, LCR37, STP9,
AT2G34840, AT4G11030, YSL5, GH9B16, UBC35, BBX14, AT3G57950, CBL9, AT3G23090, AT4G02210, AT3G59350, AT5G43550, PMEPCRA, AT3G29060, LCR52, RAP2.10, TAS1B, AT4G16680, AAE1, AT2G35680, AT4G08790, AT1G61460, AT1G75550, AT4G10910, RUB3,
AT2G23093, AT5G24460, WRKY42, AT4G34360, AT1G11090, FMO GS-OX1, AT3G47800, AT5G53592, BGAL10, AT3G22550, AT5G41109, NFD2, AT5G56200, AT1G33070, AT4G17350, AT5G02000, AT4G23610, ZFP4, PSS1, AT1G52200, CAB2, AT1G64140, AT1G73550, AT3G62950, LBD5,
AT5G03810, AT5G22990, PSBX, AT4G38070, PUP6, CDC27a, EXPA21, SBP3, AT5G25590, AT3G61900, PIRL4, AT1G03610, AT5G55050, AT3G04560, AT1G12805, CID12, PIN6, BMY3, AT3G33528, AT3G62540, AT4G09760, AT3G49115, AT1G61353, AT4G37432, AT3G25600,
AT1G65820, AT2G22821, AT3G01311, AT5G15220, MSL9, AT2G14700, AT3G25990, SERAT2;1, AT3G56590, U4.2, AT3G19515, AT1G01240, AT1G15015, AT4G37710, PCK2, AT2G20515, AT2G35170, HSPRO2, RRA3, AT2G39640, UGT84A1, AT2G41050, MYB64, RBCS2B, CEP3,
CPK27, AT3G51930, PSRP5, GATL3, UGT73D1, AT1G36510, AT1G63550, AT5G19090, HK2, BGLU16, AT5G41420, AT5G45973, EXO70D2, AT5G37960, AT2G24560, FKBP13, AT1G19170, ACX2, AT1G30830, ROPGEF11, PSRP2, CYP79F1, CYP81D11, AT3G08890, AT2G34140,
UNE18, XK-2, AT1G23160, AT3G50337, AT5G48412, AT1G22630, AT1G30890, AT1G09130, AFH14, AT1G56220, AT3G07540, AT5G06490, AT2G27140, AT3G62080, CPR1, AT3G25790, AT2G24550, RL2, AT3G53320, AT5G41590, AT1G28040, AT5G38940, UBQ10, VEL1, CK1,
AT5G62660, SBT1.3, BRG3, CYP71B12, AT4G21920, AT2G14110, AT2G41610, AT4G27885, AT4G11190, REN1, AT4G29520, CRY2, BASS2, AT2G31271, CYN, AT1G55805, MIR169h, AT3G30769, MIF1, PUP1, PEX5, AT5G41690, AT5G59830, AT3G01313, J8,
TO1, AT4G27720, AT1G33260, WPP3, AT1G73710, HB-2, AT1G25230, PSBTN, AT1G04500, SIGF, AT3G63095, AT4G28360, SPC98, HAK5, AT5G42200, CYP71B3, AT1G74830, MYB21, AT2G37130, AT1G05310, AT5G17730, AT1G62422, AT3G57200, AT1G65510, AT4G27890,
AT1G05450, CBP20, AT2G22650, PUP3, KRP2, OPS, MLH1, AT5G62830, BON3, AT4G31460, CJD1, AT3G17550, AT5G66330, ATG8F, AT5G24370, ARR4, AT5G06560, ENODL4, XTH30, AT1G50050, AT5G12900, AT1G29310, BBD1, AT5G04460, LIN2,
LSU3, AT1G15120, AT4G22520, AGL23, AT1G20970, CYP702A8, AT1G06050, AT4G14165, RALF1, AT4G19150, AT3G21600, AT2G12900, AT2G05330, AT3G01960, AT5G64250, AT2G22060, AT4G35750, AT5G63480, AT5G57650, AT1G27930, AT5G46560, NAC063, HAM2, AT4G03728, TTN7,
AT4G12950, PPD6, RD20, AT4G12980, CSLG3, QSOX1, RAB8C, AT1G66790, AT3G49150, SRG3, AT1G77040, AT5G08139, AT3G19615, AT3G19895, MGT5, AT3G51325, AT1G14650, AT3G56360, AT5G39240, AT1G63610, AT2G35090, AT5G11710, SAMTL, AT2G43850, AT1G47830,
AT3G58030, AT5G67610, SCRL7, FBA7, AT1G17410, PLA2-BETA, AT5G53635, LYM2, AT4G08270, AT5G11700, LETM1, COR27, BBX28, MYB119, AT1G37010, AT1G66173, AT5G06700, DIN11, AT4G24050, AT5G61620, AT3G28040, AT5G56865, AT1G34070, AT5G56325, PRP40A,
AT-HSFA5, AT2G36916, AT4G32750, LQY1, AT4G09070, RTM1, AT1G72060, UBC5, LOX3, AT1G32760, FSD1, ORP3C, AT3G43240, TLP11, AT5G44390, AT1G72420, AT3G17626, AT2G26695, AT1G68400, AT1G74929, AT3G28600, AT2G25640, HB32, AT5G63940, SESA1,
OFP17, AT5G49440, INV-E, AT5G01140, AT3G26860, PSD, AT1G06890, CYCP4;1, AT3G11780, MIR169a, AT1G52190, PMEAMT, AT4G05590, AT1G53039, LBD41, AT4G31355, XRN3, AT1G13460, AT2G03310, AT1G77145, PTAC13, AT3G45410, AT3G06530, AT3G45252, AT5G08520,
AT1G14930, AT1G69860, AT5G63220, AT3G23310, RHD4, AT5G04860, AT3G55430, AT1G34575, AT3G28870, AT1G77932, AT1G05780, AT3G15351, BRD4, AT5G55640, AT4G33080, AT5G47900, AT5G19473, AT2G19050, AT5G50270, MIR833a, LSU2, AT3G23170, AT5G48270, AT2G10020, AAE5,
AT3G58000, bZIP3, AT1G75650, AT1G07750, AT5G58787, MPK20, NAP12, LCR22, AT5G63000, AL2, AT1G23170, AT5G10540, AT3G58690, AT5G44575, AT5G14710, LRL1, TLP18.3, QUA3, AT4G27380, DREB2A, MAP65-1, AT2G05320, AT3G60420, J11, ALDH2B7,
MYB24, AT1G63530, BEH1, CYCA3;4, CNX2, RAP2.6, OCT4, DEG3, AT5G66590, AT1G29220, PIF3, AT2G38420, AT5G49530, HYR1, AT4G33840, AT2G38870, AT1G07220, AT3G58390, AT3G28310, AT1G50470, AT5G20950, PDLP8, AT1G53801, AT3G12350, AT3G62570,
AT3G48420, ROPGEF6, CSLG1, AT5G66430, SIG4, scpl33, AT1G34640, AT3G07070, AT5G59700, SEOa, AT5G64110, AT5G37560, AT4G16220, AT2G28426, AT2G44030, AT2G48030, AT5G17960, AT1G19835, PAL4, EARLI1, AT1G14315, PUB43, AT4G02930, WNK7, AT5G58090,
EMB2024, WRKY75, AT4G35110, F8H, AT1G11920, AT3G24790, AT1G67450, AT4G08691, XTH18, ABIL1, AT1G75140, HAF01, TPR12, EDA36, AT5G55970, AT1G48490, AT4G38650, AT3G06868, AT1G19394, AT4G30450, GRP17, AT1G03590, AT1G21380, GA3OX1, MAPKKK15,
DRT112, AT1G08580, AT1G52870, AT3G56350, AT1G07930, EMB93, AT1G63560, AT2G43030, PYD1, SHA1, RD19, JAL33, AT5G50012, AT2G43800, SWEET2, AT1G49100, AT3G23950, COBL7, AT1G19200, VAMP725, AT4G02733, RCA, AT1G21610, AT5G35480, AT3G09990,
AT4G38980, AT4G22214, AT5G53486, AT3G04721, CYP78A6, AT3G33530, AT3G17800, AT5G46780, CSY2, KUF1, AT4G09462, AT4G14260, AT5G44260, AT3G52570, AT5G08180, PHF1, RALFL32, AT4G03830, ATL15, PIN7, RLP9, GH9B11, AT2G28580, AT1G63210, CYP71,
AT1G24300, AAE7, AT5G53150, AT1G64870, AT1G32280, AT3G15630, AT2G44798, AT4G08949, AT3G46600, AT3G02750, AT3G13062, AT3G13061, AT5G38090, AT5G50011, GATA5, AT1G24420, UGE3, AT1G02575, AT5G15280, AT1G32970, AT3G15450, AT5G43520, MIR852, AT5G59105, AT4G20920,
PLDDELTA, AT4G00600, AT2G25330, BBX27, PDLP6, AT4G28703, UBL5, TBL8, AT3G20280, BGLU22, AT3G20557, APA1, AT5G48760, CPUORF47, AT3G54510, GH9B13, AT2G28710, UGT76E12, AT1G17345, AT2G12646, bZIP1, AT1G68580, AT1G80630, STP2, AT3G25910,
LCR73, AT4G19500, AT3G53190, CAB1, AT5G61590, LON2, AT1G28090, AT3G18450, AT2G05510, BIP1, CLE7, AT2G33550, AT3G29410, CHR11, AT5G03560, AT1G20430, LOG1, AT1G61065, GRF1, FRO4, AT3G04525, PPCK1, EXPA5, AT2G14760, ACDO1,
TCH4, AT3G07270, AT1G13000, AT3G52285, AT5G58784, AT1G21695, AT5G06370, AT1G29785, AT3G45242, AT3G62350, AT4G09012, AT1G51910, AT1G28007, AT5G51845, AT1G68568, KT5, AT5G58660, AT4G17850, AT1G14240, ARP9, AT3G01230, AT3G50300, ENODL20, AtPOT1a, AGL20,
sks17, AT1G49110, AT1G66220, PDF1.4, AT2G41840, HXK3, APS1, AT4G08640, AT1G70860, AT2G24755, AT3G53970, AT3G53550, AT2G05160, MIRO3, AT2G12875, XTH2, ALDH6B2, AT1G54410, AT1G19373, CYP724A1, AT1G08800, AT3G62070, AT3G56920, AT1G06450, THA2,
AT1G23150, AT3G25130, AT5G56100, MEE56, PSRP4, AT2G10920, AT1G27260, AT5G26800, RALFL3, ABCB2, AK-HSDH II, AT4G11770, AT4G17740, AT3G06142, ANAC026, ISA3, AT3G50695, AT2G41670, GSL05, AT5G23405, E1 ALPHA, AT1G69650, IREG2, AT1G63105, AT3G30390,
RALFL30, CID3, NdhL, AT3G20015, AT3G05165, AT5G60260, AT5G38344, AT5G40490, AT2G03330, MIF3, AT1G72570, AT4G12090, AT2G33160, PAT2, ATMAK3, AT3G58795, AT2G04700, AT1G44094, AT1G20240, RBCS3B, SEX1, AT4G31050, SAR1, AT1G09400, AT1G68140,
UBP22, AT5G46600, AT5G64270, AT1G67910, BZIP60, GOS11, FRO6, CYP89A3, AT5G66710, WRKY46, AT2G35250, PrfB3, RD21A, AT4G22750, HB16, AT2G28990, AT3G05170, AT5G41850, MT3, AT2G18210, AT5G41320, NHX5, AT3G09162, AT5G54585, AT3G58196,
AT3G18170, AT3G60710, PANK2, AT1G15045, MEE14, AT1G14205, CKX2, AT3G63090, KINESIN-12B, SUC1, GDPD2, STP14, AT1G52320, MIR163, FED A, AT2G16050, AT5G27300, GDU1, AT4G03113, AT1G55170, AT1G78880, AT2G39795, ALY2, NAM, BON1,
AT1G09010, AT3G26460, AT5G05965, AT2G07640, AT1G73200, AT2G21530, LOS1, AT3G15570, AT3G45540, AT5G47390, AT3G04270, AT3G48490, CRR3, AT3G56880, NIP1;2, AT5G50361, RTFL14, AT1G26370, AT1G22651, ROP2, AT5G59330, AT5G41750, AT5G64590, AT3G57750, AT1G14518,
AT1G01225, AT2G04790, AT1G36150, GBF2, AGP30, AT1G53163, PnsB4, AT5G19130, AT3G06750, AT4G30910, PSB28, AT5G50940, AT5G53710, AT5G27850, AT3G16220, AT5G34780, AT4G31510, AT3G62060, PUP2, HMG1, AT1G78890, CYP71B2, AT3G19360, DIP2, AT2G20010,
AT1G72070, CSP3, AT5G64400, AT2G23755, EC1.2, AT2G33640, TET5, AT1G61860, AT1G53010, AT4G31040, FDM5, AT5G14940, AOR, AT3G05900, AT4G36580, AT4G01335, AT4G06676, AT4G08670, AT1G03720, AT2G20170, AT1G35180, AT2G43610, AT1G56050, GMI1, AT5G26270,
AT1G62301, AT5G17500, AT1G66810, AT5G50310, UPB1, AT2G11200, JAL34, ACL5, AT1G30910, MKK9, BCAT-1, AT1G61260, AT2G39410, UBP1A, AT1G64710, AT4G37440, MEA, AT4G02800, AT1G63295, BBX21, AT1G52070, AT2G07280, AT4G01130, AT2G13290, AT1G26900,
AT5G22520, ZF2, AT2G41930, AT1G80640, BTF3, AT5G52901, AT2G42955, ACHT5, AT5G24490, CRK, BAM1, HDT4, AT1G48200, AT5G56040, AT2G46620, AT3G58320, AT4G10500, AT5G52020, AT5G56075, ZAT7, AT4G00238, AT1G69250, ELP2, SDG29, AT3G49307,
ALY3, AT2G26500, AT5G04170, AT1G47389, AT5G11720, AT3G47160, PUP4, AT5G38195, AT5G66535, AT4G27130, AT5G25754, UVR8, AT3G53040, AT1G36675, AT3G15358, AT5G61830, AT1G16260, AT2G37478, AT5G49525, SWEET8, AT4G13230, AT1G62320, MORF3, RBK2, AT5G53720,
AT1G22110, AT2G18840, NAC046, AT4G14500, AT2G28671, AT5G42620, AT3G51250, AT1G14185, WIH2, AT1G29965
